Phenotype: normal activation of monopolar cell growth
Species: Schizosaccharomyces pombe
Database: PomBase single-locus phenotype annotations
Description: A regulation phenotype observed in the vegetative growth phase of the life cycle in which the activation of monopolar cell growth, i.e. the initiation of growth at the old end of a cell following cell division, is normal (i.e. indistinguishable from wild type).
Identifier: FYPO:0001395
Synonyms: normal activation of monopolar vegetative cell growth; normal initiation of growth from old end following cell division
Parent terms: is a normal cellular process during vegetative growth; is a regulation phenotype during vegetative growth

Genes whose perturbation gives this phenotype (3):
- cdc10 (DNA-binding transcription factor, MBF transcription factor complex subunit Cdc10): cdc10-V50 (amino_acid_mutation, Not assayed or wild type, microscopy) PMID:9573052; cdc10-129 (amino_acid_mutation, Not assayed or wild type, microscopy) PMID:10574765
- shk1 (PAK-like kinase Shk1): orb2-34 (unknown, Not assayed or wild type, microscopy) PMID:10574765
- ssp1 (calcium/calmodulin-dependent (CaMKK) protein kinase Ssp1): ssp1delta (deletion, microscopy) PMID:10574765
